Relations of Homo sapiens OARD1 in MSigDB transcription factor motif sets, through Pathway Commons

OARD1 has its expression controlled by CREB1; E2F1; ELK1; ESRRA; FOXF2; FOXL1; FOXO1; GATA1; GATA3; HNF1A; LEF1; LHX3; MYB; NRF1; PAX2; PCBP1; RORA; SP1; SPI1; VSX1; YY1; ZIC1; ZIC2.